# type 2 vasoactive intestinal polypeptide receptor binding

Organism: Gallus gallus
Source: Gene Ontology annotations
Aspect: molecular function
Evidence codes: IEA electronic annotation; ISS sequence or structural similarity

Binding to a type 2 vasoactive intestinal polypeptide receptor.

Genes annotated directly (1):
- ADCYAP1 (adenylate cyclase activating polypeptide 1): enables, IEA; ISS

Identifier: GO:0031892
Synonyms: type 3 PACAP receptor binding
Parent terms: is a vasoactive intestinal polypeptide receptor binding
